Organism: Mus musculus
Source: MSigDB 2026.2.Mm, GO biological process

Members (46):
- Agt (angiotensinogen)
- Agtr1a (angiotensin II receptor, type 1a)
- Akr1b1 (aldo-keto reductase family 1 member B)
- Akt1 (Akt serine/threonine kinase 1)
- Anxa7 (annexin A7)
- Aqp1 (aquaporin 1)
- Avp (arginine vasopressin)
- Bax (BCL2-associated X protein)
- Bdkrb2 (bradykinin receptor, beta 2)
- Capn3 (calpain 3)
- Efhd1 (EF hand domain containing 1)
- Epo (erythropoietin)
- Fbp1 (fructose bisphosphatase 1)
- Fxyd2 (FXYD domain-containing ion transport regulator 2)
- Hsp90aa1 (heat shock protein 90, alpha (cytosolic), class A member 1)
- Kmo (kynurenine 3-monooxygenase)
- Letm1 (leucine zipper-EF-hand containing transmembrane protein 1)
- Micu1 (mitochondrial calcium uptake 1)
- Mir100 (microRNA 100)
- Mir137 (microRNA 137)
- Mir204 (microRNA 204)
- Mir29b-1 (microRNA 29b-1)
- Mir29b-2 (microRNA 29b-2)
- Mir29c (microRNA 29c)
- Mir30b (microRNA 30b)
- Mir434 (microRNA 434)
- Mir451a (microRNA 451a)
- Mir7b (microRNA 7b)
- Mir9-1 (microRNA 9-1)
- Mir9-2 (microRNA 9-2)
- Mir9-3 (microRNA 9-3)
- Mir99a (microRNA 99a)
- Mknk1 (MAP kinase-interacting serine/threonine kinase 1)
- Nedd4l (neural precursor cell expressed, developmentally down-regulated gene 4-like)
- Pappa2 (pappalysin 2)
- Pck1 (phosphoenolpyruvate carboxykinase 1, cytosolic)
- Ptk2b (PTK2 protein tyrosine kinase 2 beta)
- Slc12a1 (solute carrier family 12, member 1)
- Slc12a6 (solute carrier family 12, member 6)
- Slc25a23 (solute carrier family 25 (mitochondrial carrier; phosphate carrier), member 23)
- Slco1b2 (solute carrier organic anion transporter family, member 1b2)
- Trp53 (transformation related protein 53)
- Trpv4 (transient receptor potential cation channel, subfamily V, member 4)
- Xrcc5 (X-ray repair complementing 5)
- Xrcc6 (X-ray repair cross complementing 6)
- Zfp36l1 (zinc finger protein 36, C3H type-like 1)

Set: GOBP_RESPONSE_TO_SALT_STRESS
response to salt stress
Exact source: GO:0009651
